# Cdadc1

Organism: Mus musculus
Source: miEAA, miRTarBase mature

microRNAs (4):
mmu-miR-335-3p, mmu-miR-149-5p, mmu-miR-129-5p, mmu-miR-692
